Organism: Homo sapiens
Source: Harmonizome dataset DISEASES Text-mining Gene-Disease Association Evidence Scores 2025
Set type: disease
Association: gene-disease associations from automated text-mining of biomedical literature
Measurement: association by text-mining

Genes (864):
BSCL2, AGPAT2, LMNA, LEP, ZMPSTE24, INS, CAVIN1, PPARG, ADIPOQ, PLIN1, EMD, CIDEC, LPIN1, CAV1, LMNB2, SREBF1, LIPE, LMNB1, PNPLA2, UCP1, PSMB8, INSR, SLC2A4, FABP4, CD4,
LPIN3, RETN, PPARA, GPAT4, AKT2, LPIN2, RETNLB, FGF21, SUN1, IL6, LPL, LEMD3, ABHD5, POLD1, PPARGC1A, TNF, IGF1, PSMB4, DGAT1, PSMA3, IRS1, SUN2, DGAT2, LEPR, GPAT3,
APOC3, CIDEA, SYNE2, GHRH, LBR, POMP, CEBPA, TMEM120A, GCG, BANF1, APOB, PSMG2, PRDM16, BANF2, FITM2, CD36, PLIN2, PLPP2, AGPAT1, SCARB1, RCE1, AKT1, ADRB3, IL1B, SCARB2,
PCYT1A, PLIN3, PLPP3, CCL2, SYNE1, WRN, CAVIN4, PLIN5, ICMT, GPT, FBN1, CFD, SCD, PSMB9, MC4R, AGRP, FASN, PPARD, CAVIN3, LEMD2, CRP, ALB, LMF1, PNPLA3, MTOR,
CTDNEP1, ADIPOR2, GZMB, MYF5, OTULIN, MLXIPL, CAV3, POLR3A, ADIPOR1, POMC, CNEP1R1, PIK3R1, GPAM, APOA5, IRS2, LDLR, TGFB1, AGPAT3, SERPINE1, NAMPT, NPY, CEBPD, CCR5, GAPDH, GHRL,
TBC1D4, ANGPTL3, PLIN4, CD8A, RBP4, APOE, PRKACG, SREBF2, SIRT1, GLP1R, PRKACB, PRKACA, PSMB10, IFNG, GCK, ZNF423, HMGCR, GPIHBP1, GOT2, IL1A, STING1, CAVIN2, ACTB, FOXO1, CEBPB,
CKM, SYNE4, MTTP, DICER1, KCNJ11, APOA1, CYP3A4, C3, CKMT2, CKB, APOC2, ACLY, CKMT1B, RARRES2, PCK1, IL18, EXOSC4, SPRTN, MGLL, DIO2, IL10, MAPK3, LYPLAL1, DPP4, CAV2,
ABCA1, TMEM120B, DLK1, HNF1A, PIK3C3, ITLN1, DNAH8, XPR1, CD68, SHBG, CRABP1, SOCS3, SLC5A2, UCP2, ABCC8, RAB18, STAT3, KBTBD2, MFN2, PPARGC1B, SLC2A2, IFIH1, TMEM26, TMEM43, ITIH4,
TMPO, PIK3CA, MORC3, ARL15, ZNF239, PCK2, PIK3CD, MYH14, PXDNL, JUN, GPAT2, PIK3CB, EHD2, PXDN, JAK2, REN, AGT, IAPP, FNDC5, PIK3CG, NR1H4, TFAM, TM6SF2, SERPINA12, MSTN,
JAK1, ACACA, LPCAT3, TLR4, SAMHD1, TP53, PSMD12, GRB14, ACOX1, NFKB1, IFNA1, ANGPTL8, KLB, AGPAT4, CTNNB1, IGFBP3, FOS, FTO, DES, APLN, NLRP3, IGF1R, TMEM201, POLR3GL, PSMB7,
UCP3, ELOVL3, GHR, MTX2, ANGPTL4, G6PC2, ERCC8, ADRA2A, CXCL8, GOLPH3, CIDEB, HDAC3, CFP, DMD, PTPRC, AWAT1, REEP1, STAT1, BGLAP, TTN, CANX, PSMC3, FITM1, SLC30A8, GPT2,
GH1, PDE3B, VCAM1, RPS6KB1, IGFBP1, IL1RN, CXCL10, ICAM1, NUP153, CPT1B, CREB1, PTPN1, CCDC92, LIPC, IL4, CD163, PAX4, FAF2, SST, MOGAT1, PLAAT3, PLPP7, WFS1, PCSK9, TCF7L2,
FN1, NR3C1, RPTOR, GK, CASP1, LOX, PACSIN2, H3-5, EBF2, ATM, PSTPIP1, TRIM33, RNASEH2B, MVK, MYOD1, H3C13, H3-4, MEFV, CTRL, H3C12, IKBKB, SPTLC2, TMEM38A, GK2, PECAM1,
H3-3B, GH2, ERN1, COBLL1, G6PC3, GLB1, PDGFRA, PSMB1, IL36R, RNASEH2C, NCOR1, SUMO1, ACE, CSH2, HLA-B, TNFRSF1A, CETP, CPT1C, NRIP1, SGMS1, KLF11, TOR1AIP1, SRC, AUP1, POLD4,
HIF1A, AASDH, IL2, KLF14, IFNB1, XBP1, PLEC, CARD14, ATF6, GCGR, TNFSF11, YIPF2, RNASEH2A, NR0B2, HNF4A, CSH1, BMP7, CYP2B6, AHSG, ALMS1, SPTLC1, AGL, ITGAX, KCNJ6, NOS3,
EBF1, PTEN, CASP3, CD34, LPCAT4, NAT10, GSK3B, SLC27A1, ELOVL6, LPCAT2, ACSL1, HSD11B1, MBOAT2, G0S2, PCSK1, FGF2, IGF2, TRIB1, WNT10B, NRG4, PPP1R3B, CGAS, AQP7, EGF, CCL5,
ITGB1, RUNX2, ESR1, IRF3, PRL, IL36RN, COL1A1, SCN5A, CDKN2A, KLF15, USP18, BMP4, LIPG, ANKRD55, CARTPT, ISG15, TBX15, ACSL3, ACADL, SUN3, TBP, PYY, APPL1, VLDLR, CEPT1,
TMEM53, CPT1A, MYH7, ADA2, DFFA, NLRC4, TRIM24, COX4I1, IL17A, MYH1, CCL3, MYH6, PPIG, ITGAM, CCR2, LGALS4, CPT2, FGF7, BLM, DDIT3, EIF2AK3, RXRA, COX7A1, PDGFRB, CKAP2,
MAPK8, FFAR4, LIPA, CYCS, RFX6, EHD3, TP53BP1, HSD17B13, SIRT3, FGF10, PSMB11, LMO7, PCNA, HSPA5, BUB1B, TNFAIP3, MYC, MYOG, MAF, MBOAT7, LGALSL, PTPRN, PPP1R3A, DYSF, CXCR4,
FGF4, PDK4, SPTLC3, SMAD3, SLC2A1, ELN, TGFB2, FGF9, TIMP1, FGF8, POLD3, CBX5, FGF6, FGF5, PLCG2, SLC27A2, FGF18, FGF20, FGF17, FGF16, IL13, GFAP, HPRT1, SP7, FGF22,
FCGR3B, SELE, GIP, HOXC9, FGF3, CD38, RSPO3, SP6, MTNR1B, MGAT1, POLD2, STAT5B, PTH, ADGRE1, RBCK1, SELENOI, ATG7, ENG, ISYNA1, ARF1, PNLIP, MC3R, ACADM, PAX7, EDN1,
C22orf31, KLF4, FCGR3A, METRN, SLC29A3, SPP1, AGPAT5, LCAT, PC, OSBPL5, FGF19, ULK1, MMP9, TNFRSF11B, SLC25A19, CRTC2, VCL, NEUROD1, BDNF, ZIC1, LPA, SERTAD1, VPS52, RICTOR, GDF15,
FOXO3, ATF3, MRC1, RYR2, THY1, FABP5, RHOA, AGTR1, NLRP12, PPIA, CDH13, METRNL, TBL1X, EGR1, SLC30A10, SIRT6, NR1H3, SNAP23, ERCC1, PTGS2, NOD2, NFATC4, ACADVL, CMKLR1, COL1A2,
PTPN11, ACOX3, ASXL2, TYK2, XPA, MYBPC3, ATL1, PGK1, SPART, PHGDH, IGFBP2, SIRT2, ADRB2, ALPL, SPAST, FOXA2, FNTB, ADAR, EIF2AK2, ESRRA, LPCAT1, THRB, NRM, ACVR1C, CDC123,
MDM2, PCNT, LCLAT1, BCL2, PLG, NFKBIA, CFH, ATF4, PIK3C2A, GHRHR, FOSL1, RNF31, CST3, NSMCE2, LGALS3, SI, POLA1, SQSTM1, NR1I2, CD46, TBK1, FOSL2, GZMM, SGCD, RIPK1,
FAM13A, ERVW-1, GATA4, MLIP, MED19, AKTIP, DNAH10, CFHR5, HSP90AA1, CDK5, RECQL4, CISH, ARAP1, FUT6, NUP88, CYP2C9, IKBKG, STAT5A, HSP90AB1, TBC1D1, INSIG1, SMAD2, BLK, PMCH, ERCC6,
FLNC, GFPT2, ACE2, ABCG1, CD24, AZGP1, EHHADH, UBE2I, SGCA, H2BC21, ACACB, VCP, PRKCZ, MGAM, SH2B1, FBN2, LSM11, RANBP2, SRF, CASP8, RYR1, IL7, NR1D1, STK11, SIK3,
NFE2L1, SH3PXD2B, SMAD9, ITPR3, CERS6, FGF1, STAT2, KISS1, BMP8B, FOXP3, DNASE1L3, CDKAL1, VWF, SLC27A5, ATG5, RGPD2, COX4I2, TCAP, TLR2, SAMD9L, POLR3B, NUP133, LCN2, CRH, EGR2,
HHEX, SMLR1, HDAC1, DDHD1, TOR1A, FURIN, RSAD2, CD9, COPA, MPO, HILPDA, CISD1, TRNT1, ACSL5, FGF13, PDGFC, CAPN3, TOMM20, ENPP1, KDELR1, GFPT1, PSMB5, VAPA, SOX2, GNRH1,
KLF5, TM7SF2, VDAC1, FERMT2, CSF2, CCN2, SOD2, SFRP5, C17orf58, CYP7A1, CD44, OR4M1, NFE2L2, SAXO6, CS, ACP5, ANKLE2, C1R, PPY, DAG1, SOD1, C4A, PRKCE, CTCF, CD55,
KCNQ1, MYH2, CUL3, GLIS3, CCND1, UGT1A6, HSPA4, TOR1AIP2, PLTP, BMP2, ADCY5, MAVS, PCYT2, SYNE3, PTF1A, TSC2, UGT1A7, COL6A1, CREB3L3, FUT8, GPD1, CSF3, MYOT, PNPLA5, BECN1,
IFNAR1, IFI44L, GDAP1, LDLRAP1, POU5F1, DNASE2, EXOSC10, INF2, NCOA1, IL15, JAK3, DDHD2, HDAC9, ATL3, RMDN3, MRTFA, IL5, CAMK1D, EP300, ING1, MAPK14, FOXO4, FAS, TERF1, RHEB,
TREX1, KLF3, SNX14, FOXC2, CXCL1, ARG1, GRB10, RPS6KB2, ATP2A2, COL3A1, IFNA2, NR5A1, SLC25A24, HMOX1, ACTA2, HSPB8, CALR, GAD2, FFAR1, CHPT1, PSME2, RBM20, C1S, BMPR2, PSME4,
NPPA, RELA, FIS1, SERPINA1, GPBAR1, PRKCA, GATA6, PEMT, APLNR, SAMD8, TMEM275, ACSS2, JUND, MAP1LC3B, CALM3, ECHS1, CREBRF, TRMT10A, MMP3, CFL1, VAPB, STX5, RASA1, KLF2, KCNA3,
NT5E, IFI27, OSBPL8, GDF3, PKP2, CES1, ZNF2, GHSR, CEL, KRT75, PLAT, REEP2, KLF7, CDKN1A

Gene set: Lipodystrophy
